Organism: Gallus gallus
Source: Gene Ontology annotations
Aspect: biological process
Evidence codes: IEA electronic annotation

Genes annotated directly (1):
- OSR1 (odd-skipped related transciption factor 1): involved in, IEA

Further genes annotated to more specific terms (2):
NOTCH1, ACTA2

GO term: mesangial cell development
The process whose specific outcome is the progression of a mesangial cell in the kidney over time, from its formation to the mature structure.
Identifier: GO:0072143
Parent terms: is a cell development; part of mesangial cell differentiation
Child terms with annotated genes: glomerular mesangial cell development (2)
